Organism: Mus musculus
Source: TFLink, small- and large-scale evidence

Targets (1):
- Otx2 (orthodenticle homeobox 2)

Transcription factor: Prkra (protein kinase, interferon inducible double stranded RNA dependent activator)
